iron-sulfur cluster assembly
Rattus norvegicus, Gene Ontology annotations

The incorporation of iron and exogenous sulfur into a metallo-sulfur cluster.

Identifier: GO:0016226
Synonyms: iron-sulphur cluster assembly
Parent terms: is a metallo-sulfur cluster assembly
Child terms with annotated genes: [2Fe-2S] cluster assembly (11); [4Fe-4S] cluster assembly (5)
Aspect: biological process
Evidence codes: IBA biological aspect of ancestor; IEA electronic annotation; ISO sequence orthology; ISS sequence or structural similarity; NAS non-traceable author statement

Genes annotated directly (16):
- Bola3 (bolA family member 3): acts upstream of or within, ISO
- Xdh (xanthine dehydrogenase): acts upstream of or within, ISO
- Ndor1 (NADPH dependent diflavin oxidoreductase 1): involved in, IEA
- Ciao3 (cytosolic iron-sulfur assembly component 3): acts upstream of or within, ISO | involved in, ISS; IBA; ISO
- Fxn (frataxin): acts upstream of or within, ISO | involved in, IEA; IBA; ISO
- Ciao1 (cytosolic iron-sulfur assembly component 1): involved in, IEA; IBA; ISO
- Mms19 (MMS19 cytosolic iron-sulfur assembly component): involved in, IEA
- Glrx3 (glutaredoxin 3): involved in, IEA; ISO
- Iscu (iron-sulfur cluster assembly enzyme): involved in, IEA; ISO
- Tst (thiosulfate sulfurtransferase): involved in, NAS PMID:2018478
- Nubp1 (NUBP iron-sulfur cluster assembly factor 1): involved in, IEA; ISS; IBA; ISO
- Abcb7 (ATP binding cassette subfamily B member 7): involved in, ISS; ISO
- Nfu1 (NFU1 iron-sulfur cluster scaffold): involved in, IEA; ISO
- Nfs1 (NFS1 cysteine desulfurase): involved in, IBA; ISO
- Hspa9 (heat shock protein family A (Hsp70) member 9): involved in, ISS; IBA; IEA; ISO
- Nubpl (NUBP iron-sulfur cluster assembly factor, mitochondrial): involved in, IEA

Genes annotated directly: involved in, ISO (4):
Bola2l2 Hscb Bola2 Ciao2a

Genes annotated directly: involved in, IEA; IBA (5):
Ciapin1, Isca1, Isca2, Lyrm4, Nubp2

Further genes annotated to more specific terms (3):
- Ndufab1 (NADH:ubiquinone oxidoreductase subunit AB1)
- Fdx2 (ferredoxin 2)
- Glrx5 (glutaredoxin 5)
